Transcription factor: SHOX (SHOX homeobox)
Species: Homo sapiens
Database: ChEA3 tissue library, brain
Content: genes co-expressed with the factor in samples of this tissue

Co-expressed genes (300):
RP11-38O23.4, GBP1P1, GDPGP1, RPSAP48, LRRC69, TNFSF13B, BTBD7P1, SLC2A4, MARVELD2, PPM1N, ZNF688, RPS6KA6, SLC4A1, MACC1, CFAP251, KCNJ2, LIPH, FADS3, SPTLC1P2, CTD-2535P7.2, KCNJ15, RP1-188K17.2, RP11-359P18.2, RBMY2YP, AC087499.9,
RP11-1081K18.1, RP11-354K4.1, RP11-665E10.3, USP9YP18, RP1-127L4.10, RP11-180I4.1, OR4S2, OR51F3P, RP11-745K9.2, RPL12P46, CST12P, RP4-593A12.1, RP13-526J3.1, RP6-166C19.14, UBE2V1P10, IGHVII-74-1, RP11-767C6.1, RP11-12D5.4, RBMY2OP, MRPS18BP1, IGHV3OR16-15, RP11-573M3.4, IGLV3-2, RP11-678B3.1, VN1R64P,
AL133475.1, MTND1P4, RP1-225L15.1, RP5-905H7.4, RP11-510D21.2, RP11-762J3.1, DUX4L31, CRIPTOP1, CHCHD4P2, OR4L1, MRPS21P2, RP11-567B20.1, RP11-157B13.1, RP11-157B13.14, HMGN1P6, IGHV3-16, RPL31P9, RP11-536P16.8, AC004062.2, SURF6P1, AC010468.3, OR4A50P, HMGN1P32, RP11-344A7.1, RP11-216P16.4,
RP11-715F10.6, CFTRP3, RP11-129I12.3, RP11-157B13.13, RP11-157B13.3, DEFB107A, RP11-782E2.2, RP13-644M16.3, RP11-657G5.2, RP11-696N14.3, IGHVII-31-1, AC090955.5, ZNF736P3Y, RP11-534P19.1, LMOD3, OR4S1, OR4C9P, USP9YP9, TRAV7, CYCSP26, OR5H2, RP11-379J13.1, DEFB107B, POLR3KP2, RP11-810P12.6,
SOD1P1, CHCHD2P1, RARRES2P9, RP1-209B9.2, RP11-18O11.2, OR10J4, NDUFB4P7, TRAJ41, SULT1C2P2, OFD1P13Y, YPEL5P1, IGKV3-34, OR4U1P, CTD-2230M5.1, RP11-679I18.4, AC007136.1, CHCHD2P4, OR5BN2P, RP11-407A16.8, BNIP3P7, RPL30P9, IGHV3-29, AC087651.2, TRBV14, AC092628.3,
GM2AP1, RP11-455J15.1, CTD-2272G21.1, RP11-626K17.2, RP11-169E6.3, RP11-782K4.1, IGKV3OR2-5, RP11-515C16.7, RP11-341A22.1, RP11-468N14.6, RP11-75N20.2, CTC-394G3.2, TRBV17, OR10J7P, KRTAP25-1, RP11-841C19.4, POTEB2, DUXAP11, RP5-905H7.6, RP11-10A14.8, RP5-1077B9.5, AC127391.3, RP11-618I10.4, RP11-359P18.6, MTCYBP9,
RP11-380I20.2, IGLV3-6, AC006022.4, FABP5P13, AC004386.3, RP11-536C10.2, USP9YP12, RP11-665E10.1, MREGP1, RP11-632K21.6, PNPLA4P1, RP11-89A16.1, RP3-491M17.1, TRAJ36, CTD-2200P10.3, IGKV2-19, RP11-738O11.12, LA16C-60G3.5, RP11-758I14.2, RP11-586K12.5, RPL22P5, HLA-DQB3, MTATP6P29, DPH3P2, PPATP2,
BTG3P1, RP11-89C3.2, RP1-172I22.1, RP11-1281K21.10, RP11-101P17.14, AGPAT5P1, FTH1P6, GEMIN2P1, OR2AM1P, CTD-3093B17.2, IGKV1D-37, IGKV2D-23, RBMY2XP, IGHV3OR16-16, RP11-432L12.1, IGLV10-67, RP11-536C10.22, CYCSP30, MTCO2P5, KRT19P6, DEFB103A, OSBPL9P5, RP11-583F24.5, RBMY2JP, RP11-80F22.16,
RP11-632K21.7, SEPTIN14P17, SNRPEP8, RP11-616M22.10, RP11-656A10.1, OR5M9, COX6B1P6, OR5M5P, CDY15P, USP9YP8, OR10AK1P, RP11-359P14.3, RP11-539D10.1, TAF9P1, TAF9P2, OR9Q2, OR4R2P, RP11-779O18.4, IGLVI-20, RP3-393B19.1, LRRC34P2, RP11-341G2.3, TRBV23-1, RP11-164O23.5, AC097499.2,
IGHV3-57, TRAPPC2P5, RP11-167H9.1, RAB9AP2, RP11-629O1.4, AF196972.10, GRAMD4P1, RP11-21C4.5, ABC12-47043100G14.2, DEFB106A, TRAPPC2P8, OR7D1P, MRPS17P5, CDY14P, CDY23P, RP11-598G2.1, RP11-432M8.3, IGKV2-38, RP11-528A4.3, CTB-186H2.2, RP11-73B2.3, CDRT15P5, RP11-483E23.10, RP11-284H12.1, RP11-17E15.1,
RP11-105L10.1, RP11-94P11.3, RP6-166C19.22, RP11-609L23.3, RP11-441G8.1, RP11-147B8.2, RP11-414H17.2, RPS29P13, CTC-550B14.10, LL22NC03-23C6.15, RPS27AP14, GAPDHP17, RP11-769N21.2, RP11-463J7.3, RP11-143N13.3, AC083760.1, RP11-344N17.13, RP11-19P22.3, RP11-600G3.1, OR4C16, RP11-344G13.2, LL22NC03-88E1.18, RP5-1114G22.1, RP11-817O13.1, CDY5P,
CDY9P, DEFB108A, RP11-536C10.15, RP11-89M20.1, RP11-774G5.1, RBMY2AP, TRIM60P3Y, OR5J7P, ELOCP10, ELOCP34, ELK1P1, MTCYBP6, RP11-338N12.1, VN1R104P, DUX4L12, PDCL2P1, RP5-837O21.8, RBMY2CP, RBMY2DP, AC010141.6, RP11-822P1.1, IGKV1-35, RP11-296L20.1, RP11-22K10.1, IGKV2D-18
